HGD (Homo sapiens): relations recorded in curated interaction databases

HGD interacts with CLDN7 (IntAct/BioGRID) [PMID 21988832]; GIT2 (IntAct/BioGRID) [PMID 21988832]; HNF1A (BIND) [PMID 14988562]; HNF4A (BIND) [PMID 14988562]; NTAQ1 (IntAct/BioGRID) [PMID 32296183]; PCDHGC3 (IntAct/BioGRID) [PMID 21988832]; TERF1 (IntAct/BioGRID) [PMID 21044950]; ZRANB1 (BioGRID) [PMID 35944360].